Gene list: hit
Species: Homo sapiens
Database: Harmonizome dataset GeneRIF Biological Term Annotations
Set type: biological term
Association: gene-biological term associations from literature-supported statements describing functions of genes
Measurement: association by literature curation

Genes (36):
- HTR1A (5-hydroxytryptamine receptor 1A)
- PTEN (phosphatase and tensin homolog)
- FOXP3 (forkhead box P3)
- RASSF1 (Ras association domain family member 1)
- PF4 (platelet factor 4)
- AKT1 (AKT serine/threonine kinase 1)
- TCF3 (transcription factor 3)
- POLB (DNA polymerase beta)
- RAD51C (RAD51 paralog C)
- KLRK1 (killer cell lectin like receptor K1)
- TSC2 (TSC complex subunit 2)
- ETV6 (ETS variant transcription factor 6)
- PML (PML nuclear body scaffold)
- CEBPA (CCAAT enhancer binding protein alpha)
- ITGB3 (integrin subunit beta 3)
- DCPS (decapping enzyme, scavenger)
- KIT (KIT proto-oncogene, receptor tyrosine kinase)
- KRAS (KRas proto-oncogene, GTPase)
- NF1 (neurofibromin 1)
- AOC1 (amine oxidase copper containing 1)
- IL10 (interleukin 10)
- EPCAM (epithelial cell adhesion molecule)
- BCL2 (BCL2 apoptosis regulator)
- FCGR3A (Fc gamma receptor IIIa)
- CTNNB1 (catenin beta 1)
- MEN1 (menin 1)
- TP53 (tumor protein p53)
- APC (APC regulator of Wnt signaling pathway)
- NOTCH1 (notch receptor 1)
- BRCA1 (BRCA1 DNA repair associated)
- MYC (MYC proto-oncogene, bHLH transcription factor)
- SUMO3 (small ubiquitin like modifier 3)
- EZH2 (enhancer of zeste 2 polycomb repressive complex 2 subunit)
- MIR24-1 (microRNA 24-1)
- FEN1 (flap structure-specific endonuclease 1)
- ZNHIT2 (zinc finger HIT-type containing 2)
